Gene list: pteridine-containing compound biosynthetic process (GO:0042559)
Species: Drosophila melanogaster
Database: FlyEnrichr library GO Biological Process 2018
Set type: genes annotated to a Gene Ontology biological process

Genes (9):
CG12116, Pu, pr, Sptr, CG13551, se, Mthfs, Dhpr, dor
